Organism: Danio rerio
Source: FishEnrichr library GO Biological Process 2018
Set type: genes annotated to a Gene Ontology biological process

Genes (15):
- afg3l2 (AFG3 like matrix AAA peptidase subunit 2)
- baxa (BCL2 associated X, apoptosis regulator a)
- baxb (BCL2 associated X, apoptosis regulator b)
- gdap1 (ganglioside induced differentiation associated protein 1)
- gdap1l1 (ganglioside induced differentiation associated protein 1 like 1)
- mfn1a (mitofusin 1a)
- mfn1b (mitofusin 1b)
- mfn2 (mitofusin 2)
- miga1 (mitoguardin 1)
- miga2 (mitoguardin 2)
- opa1 (OPA1 mitochondrial dynamin like GTPase)
- pld6 (phospholipase D family, member 6)
- si:ch1073-174d20
- usp30 (ubiquitin specific peptidase 30)
- zgc:153993 (zgc:153993)

Gene set: mitochondrial fusion (GO:0008053)
